GO term: ATP biosynthetic process
Species: Pseudomonas aeruginosa PAO1
Database: Gene Ontology annotations
Description: The chemical reactions and pathways resulting in the formation of ATP, adenosine 5'-triphosphate, a universally important coenzyme and enzyme regulator.
Identifier: GO:0006754
Synonyms: ATP anabolism; ATP biosynthesis; ATP formation; ATP synthesis
Parent terms: is a nucleoside triphosphate biosynthetic process; is a purine ribonucleotide biosynthetic process; is a purine ribonucleoside triphosphate biosynthetic process; is a ATP metabolic process
Child terms with annotated genes: proton motive force-driven ATP synthesis (10)
Aspect: biological process
Evidence codes: IEA electronic annotation

Genes annotated directly (1):
- PA1697 (type III secretion system ATPase): involved in, IEA

Further genes annotated to more specific terms (9):
fliI, atpH, atpG, atpC, atpE, atpB, atpF, atpD, atpA
